# blmp-1 (B lymphocyte-induced maturation protein 1 homolog) (part 2 of 2)

Organism: Caenorhabditis elegans
Source: GTRD 18.06
Method: at least one ChIP-seq meta-cluster of the factor in the promoter, -1000 to +100 bp from the transcription start site

Bound genes, continued:
glt-1, gly-12, gly-13, gly-20, gly-6, gly-8, gly-9, gmap-1, gmap-3, gmeb-1, gmps-1, gna-1, gob-1, golg-5, gon-14, gon-2, got-1.2, got-2.2, gpa-12, gpa-7, gpa-9, gpap-1, gpb-2, gpcp-2, gpd-2,
gpi-1, gpr-1, gpx-5, gpx-6, gras-1, grd-1, grd-13, grd-3, grl-1, grl-10, grl-11, grl-12, grl-17, grld-1, grp-1, grsp-1, grsp-2, grsp-3, grsp-4, grwd-1, gskl-1, gsox-1, gsp-2, gst-12, gst-13,
gst-20, gst-27, gst-31, gst-33, gst-42, gst-5, gstk-1, gsto-1, gta-1, gtbp-1, gtf-2E2, gtnt-2, gtnt-22, gtnt-34, gtnt-51, gtsf-1, gut-2, H01A20.2, H01A20.4, H01A20.5, H03A11.10, H03A11.11, H03A11.12, H03A11.8, H03E18.1,
H05C05.1, H05C05.4, H06A10.1, H06A10.3, H06A10.t1, H06I04.11, H06I04.12, H06I04.13, H06I04.3, H06I04.8, H06I04.9, H08J11.8, H08J11.9, H09I01.2, H10D12.2, H10E21.1, H10E21.4, H12I13.5, H13N06.2, H13N06.8, H14E04.2, H14N18.6, H18N23.2, H19M22.4, H19M22.8,
H21P03.8, H21P03.9, H22K11.8, H24G06.2, H25P19.1, H27A22.1, H28G03.2, H28G03.8, H32K16.2, H35B03.2, H35N09.2, H36L18.3, H36N01.1, H36N01.2, H36N01.3, H36N01.4, H37A05.6, H38K22.8, H40L08.2, H40L08.6, H41C03.2, H41C03.3, H42K12.3, haao-1, hach-1,
hacl-1, haf-2, haf-3, haf-6, haf-7, hal-3, ham-1, haps-1, har-1, hars-1, hat-1, hcp-1, hcp-3, hcp-6, hda-11, hex-3, hgap-2, hgo-1, hgrs-1, hhat-1, hil-5, hil-7, him-19, hint-3, hir-1,
hira-1, his-3, his-31, his-32, his-35, his-37, his-4, his-41, his-42, his-5, his-59, his-6, his-60, his-63, his-64, his-67, his-68, his-71, hlh-11, hlh-30, hmbx-1, hmg-1.1, hmg-1.2, hmg-11, hmg-20,
hmg-4, hmgr-1, hmgs-1, hmit-1.3, hmp-1, hog-1, hphd-1, hpo-10, hpo-11, hpo-2, hpo-40, hpo-8, hpo-9, hpr-17, hpr-9, hprt-1, hrde-4, hrg-1, hrpa-1, hrpf-2, hrpk-1, hrpr-1, hrpu-2, hsp-1, hsp-110,
hsp-3, hsp-4, hsp-43, hsp-6, hsp-60, hsp-90, hsr-9, hst-2, hst-6, htz-1, hum-4, hus-1, hxk-2, hxk-3, hyl-2, hyls-1, iars-1, icd-1, icd-2, icl-1, icln-1, idh-1, idh-2, idha-1, idhb-1,
idhg-1, idpc-3, idpp-5, ifb-1, ifbp-1, ife-2, ifet-1, iff-2, ifg-1, ift-43, ify-1, igcm-4, ikke-1, ile-2, ilkp-1, ilys-3, ima-1, ima-2, ima-3, imb-1, imb-3, immp-1, immt-1, imp-2, imp-3,
impt-1, inf-1, ins-39, insc-1, intk-1, ints-1, ints-11, ints-2, ints-4, inx-12, inx-13, inx-5, ipgm-1, ipla-1, ipla-2, ipla-6, ippk-1, ire-1, irld-6, irx-1, iscu-1, isy-1, ivd-1, ivns-1, jac-1,
JC8.17, jhdm-1, jmjd-1.2, jmjd-4, jtr-1, jud-4, jun-1, K01A2.10, K01A2.3, K01A6.14, K01A6.16, K01A6.t1, K01B6.9, K01G5.10, K01G5.11, K02A11.5, K02A11.6, K02A11.8, K02A11.9, K02A4.13, K02A4.4, K02A4.7, K02A4.8, K02A4.9, K02A4.t1,
K02A6.3, K02B12.11, K02B9.7, K02B9.8, K02C4.10, K02C4.2, K02C4.5, K02C4.7, K02C4.8, K02D10.1, K02D10.3, K02D10.4, K02E10.4, K02E10.6, K02E11.13, K02E11.t1, K02E2.12, K02E2.6, K02E7.t1, K02F2.11, K02F3.2, K02G10.14, K02G10.9, K03C7.11, K03C7.5,
K03H9.3, K03H9.9, K04A8.16, K04B12.2, K04B12.8, K04C1.2, K04C2.3, K04C2.8, K04D7.10, K04D7.17, K04D7.8, K04D7.9, K04F10.1, K04F10.7, K04G11.8, K04G2.10, K04G2.7, K04G2.9, K04G7.1, K05B2.2, K05C4.2, K05C4.7, K06A4.12, K06A4.13, K06A4.14,
K06H7.7, K07A9.5, K07B1.7, K07C10.2, K07C10.4, K07C10.6, K07C5.11, K07C5.13, K07C5.2, K07C5.3, K07D4.2, K07E3.4, K07F5.21, K07H8.14, K08A8.25, K08B12.1, K08B12.12, K08B12.6, K08B12.7, K08B12.8, K08B5.1, K08B5.4, K08B5.7, K08B5.t2, K08D10.13,
K08D12.3, K08E4.12, K08E4.2, K08E4.3, K08E5.11, K08E5.8, K08E7.5, K08F11.6, K08F11.7, K08F4.14, K08F4.3, K08F8.10, K08F8.11, K08F8.13, K08F8.8, K08F9.4, K08H10.13, K09A9.9, K09C8.7, K09D9.12, K09E2.3, K09E9.4, K09E9.9, K09G1.1, K10B2.4,
K10B3.5, K10B4.3, K10C3.10, K10D2.5, K10D3.6, K10D3.9, K10D6.19, K10D6.7, K10F12.10, K10H10.11, K10H10.14, K11D12.11, K11D12.13, K11D12.8, K11D2.1, K11D2.4, K11D5.2, K11E4.7, K11E4.9, K11E4.t5, K11E4.t6, K11H12.12, K11H12.13, K11H12.8, K12G11.12,
K12G11.7, K12G11.9, K12H4.5, kars-1, kbp-1, kbp-4, kcc-1, kel-1, kel-3, kel-8, kgb-1, kin-1, kin-14, kin-16, kin-2, kin-20, kin-29, kin-3, kin-4, klc-1, kle-2, klf-1, klf-3, klp-13, klp-15,
klp-18, knl-1, knl-3, krr-1, ksr-2, kup-1, kvs-3, kynu-1, lact-2, lact-5, lact-8, lact-9, lam-2, larp-1, larp-5, lars-1, lbp-4, lbp-6, lcmt-1, ldb-1, ldh-1, lea-1, lec-1, lec-2, lec-4,
lem-2, lem-3, lem-4, lep-2, let-383, let-391, let-526, let-630, let-70, let-711, let-716, let-721, let-754, let-765, let-805, let-858, lex-1, lfe-2, lgc-32, lgc-45, lgg-1, lgg-2, lgg-3, lgl-1, lgmn-1,
lhgd-1, lhpp-1, lias-1, lig-4, lim-8, lim-9, lin-13, lin-14, lin-15A, lin-15B, lin-18, lin-23, lin-25, lin-28, lin-29, lin-35, lin-36, lin-38, lin-39, lin-40, lin-42, lin-46, lin-49, lin-53, lin-54,
lin-59, lin-61, lin-66, lin-7, lin-9, linc-100, linc-105, linc-107, linc-108, linc-109, linc-117, linc-127, linc-131, linc-153, linc-167, linc-2, linc-21, linc-22, linc-27, linc-33, linc-34, linc-35, linc-39, linc-43, linc-50,
linc-54, linc-7, linc-78, linc-82, linc-84, linc-90, linc-91, linc-92, lipl-6, lips-10, lips-3, lis-1, lit-1, LLC1.120, lmd-1, lmd-2, lmp-2, lntl-1, lon-1, lon-8, lpd-2, lpd-6, lpd-7, lpd-9, lpin-1,
lpr-1, lpr-3, lpr-4, lpr-5, lpr-6, lrk-1, lron-10, lron-3, lron-8, lron-9, lrpr-1, lsm-1, lsm-5, lst-1, lst-5, lst-6, lsy-13, lsy-2, ltd-1, M01E5.3, M01E5.4, M01F1.4, M01G5.1, M02B7.2, M02D8.3,
M02E1.1, M02F4.t1, M02F4.t2, M03A1.8, M03A8.6, M03B6.3, M03B6.5, M03C11.3, M03F4.6, M04B2.4, M04F3.4, M04F3.5, M106.6, M110.3, M117.11, M117.12, M163.17, M28.13, M57.3, M60.4, M60.6, M7.15, M79.5, mab-31, madd-3,
madf-11, madf-2, madf-4, madf-9, mafr-1, magi-1, mai-2, mak-2, malt-1, mam-2, mam-5, manf-1, mans-1, mans-2, mans-3, marc-2, marc-6, mars-1, mask-1, math-33, math-46, max-2, mbd-2, mbf-1, mbk-1,
mboa-2, mboa-6, mboa-7, mca-1, mca-2, mccc-1, mcd-1, mce-1, mcm-2, mcm-3AP, mcm-4, mcm-5, mcm-6, mcrs-1, mcu-1, mdf-1, mdf-2, mdh-1, mdh-2, mdl-1, mdt-1.2, mdt-19, mdt-26, mdt-6, mdt-9,
mec-17, mec-7, mecr-1, meic-1, mekk-3, mel-26, mel-28, mel-32, mel-46, melo-2, memb-1, mes-2, mes-6, met-1, metl-1, metl-6, metr-1, mev-1, mex-1, mff-2, mfsc-1, mfsd-13.1, mgrn-1, mib-1, mics-1,
micu-1, mif-1, mif-3, mif-4, mig-10, mig-15, mig-21, mig-22, mig-38, mig-5, mir-2216, mir-228, mir-229, mir-230, mir-237, mir-238, mir-241, mir-244, mir-250, mir-253, mir-265, mir-34, mir-353, mir-354, mir-42,
mir-43, mir-44, mir-45, mir-47, mir-48, mir-4929, mir-4936, mir-4937, mir-53, mir-54, mir-55, mir-5547, mir-5549, mir-5551, mir-5595, mir-56, mir-57, mir-58.1, mir-61, mir-64, mir-65, mir-66, mir-70, mir-73, mir-74,
mir-79, mir-8186.2, mir-82, mir-8204, mir-8208, mir-8210, mir-84, misc-1, miz-1, mlcd-1, mlk-1, mlt-11, mlt-3, mlt-7, mlt-8, mlt-9, mltn-1, mma-1, mmad-1, mmcm-1, mml-1, mnk-1, moa-2, mob-1, mob-2,
mob-3, mog-4, mog-5, mogs-1, mop-25.1, mpc-2, mpk-2, mppb-1, mps-3, mpst-7, mpz-5, mrck-1, mrg-1, mrpl-1, mrpl-15, mrpl-19, mrpl-23, mrpl-28, mrpl-35, mrpl-37, mrpl-40, mrpl-44, mrpl-45, mrpl-47, mrpl-49,
mrpl-55, mrpl-9, mrpr-1, mrps-16, mrps-17, mrps-18B, mrps-21, mrps-24, mrps-28, mrps-35, mrps-7, mrps-9, mrt-2, msh-2, msra-1, mstr-1, mtcu-2, mtg-1, mtm-3, mtm-5, mtr-4, mtss-1, mtx-1, mua-3, mua-6,
mup-4, mut-15, mvb-12, mvk-1, myrf-1, myrf-2, mys-1, mys-4, nab-1, nac-1, nac-2, nadk-2, nap-1, nape-2, nars-1, nas-11, nas-13, nas-23, nas-29, nas-3, nas-33, nas-36, nas-37, nasp-2, natb-1,
natc-1, ncbp-1, ncs-3, ncs-4, ndab-2, ndc-80, ndg-4, ndk-1, ndua-2, ndua-7, ndua-8, ndub-7, ndub-8, nduc-2, nduf-11, nduf-2.2, nduf-6, nduf-9, ndus-8, nduv-2, nduv-3, ndx-1, ndx-6, nep-1, nep-26,
nex-1, nfi-1, nfm-1, nfx-1, nfyc-1, ngat-1, nhl-2, nhr-10, nhr-104, nhr-105, nhr-109, nhr-114, nhr-119, nhr-120, nhr-131, nhr-132, nhr-133, nhr-135, nhr-136, nhr-141, nhr-142, nhr-151, nhr-152, nhr-154, nhr-156,
nhr-16, nhr-161, nhr-168, nhr-17, nhr-177, nhr-178, nhr-180, nhr-182, nhr-184, nhr-19, nhr-191, nhr-194, nhr-201, nhr-206, nhr-21, nhr-22, nhr-221, nhr-228, nhr-23, nhr-237, nhr-238, nhr-25, nhr-256, nhr-258, nhr-260,
nhr-27, nhr-3, nhr-31, nhr-32, nhr-34, nhr-35, nhr-42, nhr-43, nhr-44, nhr-46, nhr-47, nhr-49, nhr-50, nhr-53, nhr-56, nhr-57, nhr-58, nhr-60, nhr-65, nhr-66, nhr-68, nhr-71, nhr-76, nhr-80, nhr-85,
nhr-86, nhr-87, nhr-88, nhr-91, nhr-94, nhr-95, nhr-97, nhx-1, nhx-3, nhx-5, nifk-1, nipi-3, nipi-4, nit-1, nlp-24, nlp-27, nlp-29, nlp-31, nlp-32, nlp-33, nlp-34, nlp-4, nlt-1, nmad-1, nmat-2,
noah-1, nog-1, nol-10, nol-56, nol-58, nol-6, nola-3, nos-3, nosr-1, npp-1, npp-10, npp-12, npp-13, npp-14, npp-18, npp-19, npp-22, npp-23, npp-24, npp-27, npp-3, npp-6, npp-7, npp-8, nra-2,
nra-3, nra-4, nrd-1, nrde-2, nrde-4, nse-1, nse-4, nsf-1, nspa-5, nspc-17, nspd-11, nspe-8, nsph-1.2, nssp-20, nssp-60, nstp-2, nstp-8, nsy-1, nsy-4, nte-1, ntfc-1, ntl-11, ntl-2.1, ntl-2.2, ntl-4,
nuaf-1, nucb-1, nucl-1, num-1, nuo-1, nuo-2, nuo-6, nurf-1, nxf-1, nxt-1, nyn-2, oac-1, oac-46, oac-50, oatr-1, oaz-1, obr-4, oga-1, ogdh-2, ogt-1, oops-1, ora-1, orc-1, orc-5, osgn-1,
osm-7, osr-1, osta-3, otub-2, paa-1, pab-2, pabp-2, pac-1, paf-2, pafo-1, pah-1, pak-2, pals-31, paml-1, panl-3, paqr-1, paqr-2, par-2, par-5, pas-4, pas-5, pas-6, pash-1, pat-4, pax-3,
pbo-6, pbrm-1, pbs-1, pbs-2, pbs-3, pbs-7, pcaf-1, pcbd-1, pcca-1, pccb-1, pcf-11, pch-2, pck-1, pck-2, pcmd-1, pcn-1, pcrg-1, pde-12, pde-2, pde-6, pdhk-2, pdi-1, pdi-2, pdi-3, pdi-6,
pdr-1, pdtf-1, peb-1, pek-1, pept-2, perm-3, perm-5, pes-1, pes-23, pes-5, pfd-1, pfd-4, pfd-5, pfd-6, pfkb-1.1, pfn-2, pfs-2, pges-2, pgm-1, pgm-3, pgp-10, pgph-2, pgph-3, phaf-1, phb-1,
phb-2, phdh-1, phf-10, phf-34, phip-1, phm-2, pho-9, pie-1, pifk-1A, pifk-1B, pig-1, piga-1, pigm-1, piit-1, pik-1, piki-1, pinn-1, pir-2, pisy-1, pitp-1, pitr-1, pix-1, pkc-3, pkg-2, pkhm-2,
pld-1, plin-1, plk-2, plp-1, plp-2, plpp-1.3, plrg-1, pmk-2, pmp-3, pmp-4, pmp-5, pmpl-1, pms-2, pmt-1, pmt-2, pnn-1, pola-1, pold-1, pole-1, polh-1, polk-1, popl-1, ppcd-1, ppfr-1, pph-4.1,
ppk-3, ppm-1.A, ppm-1.D, ppm-1.G, ppm-1.H, ppm-2, pptr-1, pptr-2, pqbp-1.1, pqbp-1.2, pqn-18, pqn-20, pqn-21, pqn-27, pqn-41, pqn-51, pqn-53, pqn-59, pqn-68, pqn-70, pqn-71, pqn-72, pqn-87, praf-3, prdx-2,
prel-3, prmn-1, prmt-1, prmt-6, prmt-9, pro-1, pro-2, prp-18, prp-19, prp-40, prp-6, prp-8, prp-9, prpf-4, prps-1, prx-1, prx-11, prx-12, prx-19, psd-1, psf-1, psme-4, pssy-1, ptc-3, ptp-1,
ptps-1, ptr-1, ptr-10, ptr-11, ptr-13, ptr-15, ptr-2, ptr-4, ptr-6, ptr-9, ptrn-1, puf-9, pugs-2, pugs-9, pus-1, pxf-1, pxmp-4, pxn-2, pycr-1, pygo-1, pyk-2, pyr-1, qdpr-1, qua-1, R01B10.7,
R01E6.19, R01H10.4, R02D5.1, R02D5.12, R02D5.16, R02D5.17, R02D5.20, R02D5.21, R02D5.22, R02D5.23, R02D5.24, R02E4.3, R02F2.1, R03A10.11, R03A10.13, R03A10.14, R03A10.5, R03D7.12, R03D7.14, R03E9.6, R03E9.7, R03G5.6, R03G8.4, R04A9.9, R04A9.t1,
R04B3.1, R04B5.5, R04D3.t2, R04D3.t3, R04E5.9, R04F11.2, R04F11.5, R05D7.2, R05F9.14, R05F9.15, R05G6.5, R05H11.2, R05H11.3, R05H11.4, R06A10.4, R06C1.10, R06C1.4, R06C1.8, R06F6.8, R07B7.20, R07E3.4, R07E3.6, R07E4.3, R07E4.5, R07E5.17,
R07G3.10, R07G3.12, R07G3.14, R07G3.16, R08B4.11, R08B4.12, R08B4.14, R08C7.11, R08C7.16, R08E3.3, R08E3.6, R08E3.7, R08E3.9, R09A8.5, R09B5.11, R102.7, R106.6, R106.8, R107.10, R107.11, R107.5, R107.9, R10D12.13, R10D12.19, R10E11.10,
R10E11.9, R10E9.3, R10H1.1, R11.t1, R11.t2, R11.t3, R119.5, R11A8.1, R11B5.3, R11B5.t2, R11E3.1, R11E3.17, R11H6.5, R12B2.12, R12B2.7, R12B2.9, R12C12.13, R12C12.5, R12C12.6, R12C12.8, R12C12.9, R12E2.13, R12E2.14, R12E2.15, R13.6,
R13A1.16, R13A5.16, R13A5.7, R13G10.5, R13H4.11, R13H4.13, R13H8.3, R13H8.4, R13H8.5, R148.3, R151.1, R151.11, R151.12, R151.14, R153.3, R153.4, R160.11, R166.10, R166.2, R186.11, R186.3, R186.8, R186.9, R31.2, R31.7,
R52.5, R53.11, R53.4, R53.9, R74.11, R74.2, R74.8, R90.6, R90.7, rab-1, rab-11.1, rab-14, rab-18, rab-39, rab-5, rab-6.2, rab-7, rabi-1, rabn-5, rabr-1, rabr-3, rabr-4, rack-1, rad-23, rad-50,
rad-54.L, rad-8, rae-1, ragc-1, ram-2, ran-1, ran-2, ran-3, ran-5, rap-2, rars-1, ras-2, rbbp-5, rbc-1, rbc-2, rbd-1, rbg-1, rbg-2, rbg-3, rbm-25, rbm-26, rbm-28, rbm-3.1, rbm-3.2, rbm-39,
rbm-42, rbm-5, rbmx-2, rbpl-1, rbx-1, rbx-2, rcat-1, rcor-1, rde-10, rde-12, rde-2, rde-4, rde-8, reps-1, ret-1, rfc-1, rfc-4, rfgp-1, rfip-1, rfl-1, rfp-1, rft-2, rga-1, rga-2, rga-8,
rgba-1, rgs-5, rha-1, rheb-1, rhgf-2, rhr-2, rhy-1, rib-2, ric-3, rict-1, rig-1, rike-1, ril-2, riok-2, rme-1, rme-4, rme-8, rmh-2, rml-1, rml-5, rncs-1, rnf-1, rnf-121, rnp-2, rnp-5,
rnp-6, rocf-1, rog-1, rol-3, rol-6, rol-8, rom-1, rom-5, romo-1, rop-1, rpa-2, rpac-19, rpb-11, rpb-3, rpb-5, rpb-6, rpb-7, rpb-8, rpl-10a, rpl-10L, rpl-11.2, rpl-12, rpl-13, rpl-14, rpl-15,
rpl-17, rpl-18A, rpl-19, rpl-21, rpl-22, rpl-23, rpl-23A.2, rpl-24, rpl-27A, rpl-28, rpl-29, rpl-3, rpl-31, rpl-32, rpl-34, rpl-35, rpl-35A, rpl-36, rpl-36A, rpl-37.1, rpl-37A, rpl-38, rpl-39, rpl-4, rpl-41.1,
rpl-41.2, rpl-5, rpl-6, rpl-7, rpl-7A, rpl-8, rpl-9, rplp-2.1, rpn-11, rpn-12, rpn-3, rpn-5, rpn-6.1, rpn-7, rpn-9, rpoa-1, rpr-1, rps-10, rps-11, rps-12, rps-13, rps-14, rps-15, rps-15A, rps-17,
rps-18, rps-19, rps-2, rps-20, rps-21, rps-23, rps-24, rps-25, rps-26, rps-27A, rps-28, rps-29, rps-3, rps-3A, rps-4, rps-6, rps-7, rps-8, rps-9, rpsa-1, rpt-1, rpt-2, rpt-4, rpt-5, rrp-1,
rrsr-1, rsa-1, rsd-3, rsl-24D1, rsp-1, rsp-2, rsp-3, rsp-5, rsp-6, rsp-7, rsp-8, rsr-1, rsu-1, rte-1, rte-2, ruvb-1, ruvb-2, sac-2, sacm-1L, saeg-1, saeg-2, sam-4, sams-1, san-1, sao-1,
sap-140, sar-1, sas-5, sax-1, sax-2, scav-2, scc-1, scc-2, sco-1, scpl-3, scpr-1, scyl-1, sdc-2, sdc-3, sdha-1, sdhd-1, sdn-1, sdpn-1, sdz-1, sdz-19, sdz-35, sec-12, sec-15, sec-16A.1, sec-16A.2,
sec-22, sec-24.1, sec-3, sec-31, sec-61.A, sec-61.B, sec-61.G, seip-1, sel-10, sel-5, sel-9, selt-1.1, sem-2, sem-5, semo-1, serp-1.1, set-16, set-17, set-2, set-21, set-26, set-3, set-4, sftb-2, sfxn-5,
sgt-1, shc-1, shn-1, simr-1, sip-1, sir-2.1, sir-2.2, ska-1, ska-3, skpo-2, skpo-3, skpt-1, skr-19, skr-21, slc-17.2, slc-25A29, slc-25A32, slc-25A37, slc-25A42, slc-25A51, slc-30A9, slc-36.5, slc-5A12, sld-2, slfl-5,
slr-2, slrp-1, sls-2.1, sls-2.17, sls-2.2, sls-2.4, sls-2.6, sls-2.7, sls-2.8, sluh-7, sly-1, sma-10, sma-2, sma-3, sma-9, smc-3, smc-4, smc-5, smc-6, smcl-1, smcr-8, smg-1, smg-2, smg-8, smgl-1,
smgl-2, smk-1, smp-1, smp-2, smr-1, smrd-1, sms-2, sms-3, smu-2, smy-2, smy-4, sna-3, snap-1, snb-1, snf-12, snf-6, snfc-5, snpc-1.1, snpc-3.4, snpn-1, snr-1, snr-3, snr-4, snr-6, snrp-3,
snrp-40.1, snt-2, snu-13, snx-13, snx-17, snx-3, soc-2, soc-3, sod-1, sod-2, sod-4, somi-1, sop-2, sop-3, sor-3, spas-1, spat-1, spat-2, spat-3, spc-1, spcs-2, spd-1, spd-2, spd-5, spdl-1,
spe-39, spe-46, spe-48, spe-54, spe-9, spg-7, spgt-1, spi-1, spi-4, spia-1, spig-16, spig-17, spig-18, spin-4, spk-1, spl-2, spn-4, spot-1, spp-13, spp-22, spp-31, spr-1, spr-2, spsb-1, sptf-3,
sptl-3, sqd-1, sql-1, sqt-1, sqt-3, sqv-3, sqv-4, sqv-6, srap-1, srbc-24, srdf-3, srdh-1, sre-1, sre-23, srg-27, srh-16, srh-17, srh-2, srh-46, srh-76, srh-8, srh-99, sri-5, srlf-1, srlf-7,
srp-7, srpa-68, srpr-1.1, srr-10, sru-26, srv-7, srw-145, srw-75, srx-125, srz-68, srz-81, ssb-1, ssup-72, sta-2, stau-1, sti-1, stl-1, str-176, strl-1, strm-1, suca-1, sucl-1, suco-1, suds-3, suox-1,
sup-1, sup-17, sup-26, sup-35, sup-46, sup-5, sup-6, sup-7, supr-1, sups-1, sur-2, sur-5, suro-1, sut-2, sut-6, svh-5, swan-1, swp-1, sws-1, swsn-3, swsn-6, swsn-7, swsn-9, swt-3, syd-2,
syf-2, sym-1, sym-3, sym-4, syp-2, syx-5, syx-7, szy-20, T01B10.11, T01B7.11, T01B7.5, T01C3.2, T01C8.2, T01C8.9, T01D1.3, T01D1.4, T01D1.8, T01D3.3, T01D3.9, T02C1.1, T02C1.2, T02E1.2, T02E1.9, T03A1.5, T03D8.6,
T03F6.6, T03F7.14, T03F7.7, T03F7.8, T03G6.1, T03G6.5, T03G6.6, T03G6.t1, T04A11.5, T04A6.7, T04A8.8, T04C10.7, T04C10.8, T04C12.11, T04C12.18, T04C12.19, T04C12.24, T04C12.8, T04F3.1, T04F8.12, T04F8.14, T04F8.15, T04F8.2, T04F8.8, T04F8.t1,
T04G9.4, T05A10.8, T05A12.3, T05A12.4, T05A6.10, T05A6.15, T05A7.1, T05A7.7, T05C1.3, T05C12.12, T05C12.13, T05C12.9, T05G5.1, T05H10.1, T05H10.4, T06A4.3, T06C12.16, T06D8.17, T06D8.9, T06E4.16, T06E8.3, T06E8.4, T06E8.6, T06G6.6, T07A9.12,
T07A9.15, T07D3.12, T07D3.4, T07D4.5, T07E3.4, T07F10.10, T07F10.11, T07F10.12, T07F10.3, T07F12.1, T07F12.10, T07F12.11, T07F12.9, T07F8.4, T08B2.13, T08B2.t1, T08B6.64, T08G11.8, T08G11.9, T09A12.6, T09A5.17, T09A5.18, T09B4.16, T09B4.21, T09B4.4,
T09B4.6, T09B4.t1, T09B4.t2, T09F3.2, T09F3.4, T09F3.6, T10B10.14, T10B10.t1, T10B10.t2, T10B5.12, T10B5.13, T10B5.3, T10B5.4, T10B9.11, T10B9.12, T10D4.6, T10E10.11, T10E9.2, T10E9.8, T10F2.2, T10G3.3, T10H10.2, T10H10.6, T10H4.16, T11G6.2,
T11G6.3, T11G6.4, T12B3.9, T12E12.44, T12G3.11, T13C2.2, T13C5.3, T13C5.6, T13C5.7, T13G4.1, T13G4.4, T13H10.14, T13H10.17, T13H2.7, T13H2.9, T14B1.1, T14B4.10, T14B4.13, T14B4.14, T14B4.15, T14B4.3, T14B4.5, T14F9.10, T14F9.11, T14F9.12,
T14F9.13, T14F9.14, T14F9.16, T14F9.19, T14F9.2, T14F9.20, T14F9.22, T14F9.6, T14F9.9, T14F9.t1, T14G11.1, T14G8.3, T15B7.15, T16G1.14, T16G1.18, T16G1.2, T16G1.9, T16G12.9, T18D3.1, T18D3.9, T18D3.t1, T19A5.10, T19A5.7, T19A6.1, T19B10.15,
T19B10.2, T19B10.5, T19C11.2, T19C3.11, T19C4.1, T19C4.24, T19D12.2, T19D2.5, T19D2.6, T19D2.9, T19D7.6, T19E7.25, T19E7.26, T19E7.29, T19F4.5, T19F4.6, T19F4.7, T19H5.4, T20B12.3, T20B3.1, T20D4.13, T20F10.2, T20F5.7, T20F7.1, T21B10.4,
T21B4.18, T21B4.19, T21B4.t1, T21B6.6, T21C12.10, T21C12.9, T21C9.17, T21D12.12, T21D12.7, T21G5.8, T21H3.5, T21H3.6, T22A3.11, T22A3.t1, T22B2.11, T22B2.8, T22B7.14, T22B7.16, T22B7.4, T22B7.7, T22B7.8, T22C1.12, T22C1.5, T22C8.6, T22E5.6,
T22F3.10, T22F3.11, T23B12.6, T23B3.1, T23B5.3, T23B5.5, T23E1.5, T23E7.6, T23F1.8, T23F1.t1, T23F11.10, T23F11.9, T23F2.5, T23F2.8, T23F6.2, T23F6.3, T23F6.5, T23G11.11, T23G11.12, T23G4.127, T23G4.2, T23G7.2, T23H2.3, T23H4.t1, T24A11.5,
T24A11.7, T24A11.8, T24B8.12, T24B8.17, T24B8.23, T24B8.7, T24C12.1, T24D1.6, T24D11.3, T24D11.6, T24D3.2, T24D8.14, T24F1.8, T24H10.11, T24H10.4, T25C12.8, T25D10.9, T25D3.4, T25F10.10, T25F10.3, T25G12.15, T26A5.10, T26A8.4, T26A8.6, T26C11.9,
T26C5.2, T26C5.3, T26E3.4, T26G10.1, T27A1.1, T27A10.11, T27A10.6, T27A10.9, T27A3.12, T27A3.9, T27A8.8, T27B1.4, T27B1.6, T27B1.7, T27B1.8, T27B1.9, T27D1.4, T27D12.10, T27D12.8, T27E4.16, T27E4.17, T27E9.2, T27F6.8, T28B11.1, T28B11.11,
T28B11.12, T28B11.13, T28B11.14, T28B11.17, T28B11.18, T28B11.20, T28B11.21, T28B11.22, T28B11.24, T28B11.3, T28B11.6, T28B8.1, T28C12.10, T28C6.7, T28C6.8, T28F4.1, T28F4.4, T28H10.2, taap-1, taf-10, taf-11.1, taf-11.3, taf-12, taf-3, taf-4,
taf-8, tag-123, tag-124, tag-131, tag-244, tag-266, tag-267, tag-280, tag-281, tag-290, tag-294, tag-297, tag-322, tag-325, tag-335, tag-340, tag-342, tag-353, tag-51, tag-52, tag-65, tag-77, tag-96, tank-1, tars-1,
tasp-1, tat-4, tatn-1, tba-2, tba-5, tbb-1, tbb-2, tbc-1, tbc-11, tbc-12, tbc-14, tbc-2, tbc-6, tbcb-1, tbg-1, tcab-1, tceb-3, tcer-1, tdo-2, ten-1, tent-5, tep-1, tex-2, tgn-38, thoc-3,
thoc-5, thoc-7, tiar-1, tif-1A, tim-1, timm-17B.1, timm-23, timp-1, tin-13, tin-44, tin-9.1, tin-9.2, tipn-1, tir-1, tkt-1, tlk-1, tlp-1, tmbi-4, tmd-2, tmed-1, tmed-10, tmed-3, tmem-107, tmem-131, tns-1,
toe-2, tofu-1, tofu-5, toh-1, tom-1, tomm-20, tomm-40, top-2, tos-1, tost-1, tpa-1, tpp-2, tps-2, tpst-1, tra-2, tra-4, trak-1, tram-1, trap-1, trap-2, trap-3, tre-1, tres-1, trm-1, trm-2A,
trmt-10A, trpa-1, trpp-10, trpp-12, trpp-4, trpp-9, trr-1, try-3, try-4, try-5, tsp-14, tsp-15, tsp-21, tsr-2, ttb-1, ttbk-5, ttc-17, ttc-36, ttc-4, ttc-7, tth-1, ttll-15, ttll-5, ttr-15, ttr-2,
ttr-3, ttr-30, ttr-31, ttr-33, ttr-39, ttr-41, ttr-47, ttr-59, tts-1, tub-2, tufm-1, twk-25, txbp-3, txdc-12.1, txdc-12.2, txdc-15, txdc-9, txt-18, txt-5, tyms-1, tyr-1, tyr-3, uba-1, uba-2, uba-5,
ubc-12, ubc-25, ubc-3, ubc-6, ubc-7, ubc-9, ubh-4, ubq-1, ubq-2, ubql-1, ubr-4, ubr-5, ubxn-1, ubxn-3, ubxn-6, ucp-4, ucr-1, ucr-2.1, ucr-2.2, uda-1, ufbp-1, ufc-1, ufd-1, ufd-2, ufd-3,
uggt-1, uggt-2, ugt-11, ugt-13, ugt-25, ugt-26, ugt-49, ugt-58, ugt-60, ugt-61, ugt-63, ugt-64, ugt-9, umps-1, unc-103, unc-108, unc-112, unc-115, unc-132, unc-14, unc-18, unc-2, unc-23, unc-26, unc-29,
unc-33, unc-40, unc-43, unc-45, unc-55, unc-59, unc-60, unc-61, unc-62, unc-76, unc-85, unc-94, uncp-18, upb-1, urm-1, usp-14, usp-3, usp-33, usp-39, usp-4, usp-5, usp28, utp-20, vab-1, vab-10,
vab-19, vamp-7, vars-1, VB0395L.1, VC5.2, vdac-1, vem-1, ver-3, VF13D12L.3, VF15C11L.1, VF15C11L.2, VF23B12L.1, vgln-1, vglu-2, vglu-3, vha-1, vha-12, vha-13, vha-15, vha-3, vha-8, vha-9, vhp-1, vig-1, vkmt-1,
vnut-1, vpr-1, vps-25, vps-32.1, vps-33.1, vps-36, vps-37, vps-4, vps-51, vps-54, vps-60, vps-72, vrk-1, vsra-1, vtip-1, VW02B12L.2, VW02B12L.t1, W01A11.7, W01A8.2, W01A8.6, W01A8.8, W01C8.10, W01C8.13, W01C8.5, W01C9.6,
W01D2.3, W01D2.9, W01G7.2, W01G7.4, W01H2.11, W02B3.3, W02C12.2, W02C12.4, W02F12.4, W02F12.8, W02G9.6, W02H3.t1, W02H5.11, W02H5.17, W02H5.2, W03A5.2, W03C9.5, W03C9.6, W03D8.11, W03F8.4, W03F9.1, W03F9.2, W03F9.4, W03G11.16, W03G11.4,
W03G11.t1, W03H9.2, W04B5.3, W04B5.5, W04C9.2, W04C9.4, W04C9.6, W04C9.8, W04D12.2, W04D2.14, W04D2.4, W04D2.7, W04H10.1, W04H10.6, W05B10.4, W05B10.7, W05B2.8, W05B5.1, W05H9.3, W06B11.7, W06B11.9, W06B3.3, W06B3.4, W06B3.5, W06D4.3,
W06G6.16, W06H8.12, W06H8.14, W06H8.15, W06H8.17, W06H8.2, W06H8.4, W06H8.6, W07A12.4, W07E11.1, W07E11.7, W08D2.12, W08E12.7, W08F4.16, W08F4.17, W08F4.18, W08G11.6, W09B6.4, W09C2.10, W09C5.1, W09D10.5, W09D6.5, W09D6.t1, W09D6.t2, W09G10.t1,
W09G10.t2, W09G10.t3, W09G12.10, W09H1.7, W10C8.12, W10C8.4, W10G11.23, W10G6.5, wac-1.1, wah-1, wapl-1, WBGene00010429, WBGene00014038, WBGene00016041, WBGene00017953, WBGene00019359, WBGene00021283, WBGene00021803, WBGene00022116, WBGene00195249, wbp-11, wbp-4, wdr-23, wdr-46, wdr-48,
wdr-5.1, wdr-62, wee-1.3, wht-3, wht-7, wip-1, wrb-1, wrm-1, wrt-1, wrt-10, wrt-2, wrt-3, wshc-2, wshc-4, wts-1, wve-1, wwp-1, xbp-1, xbx-6, xbx-9, xnd-1, xnp-1, xpa-1, xpo-7, xrep-4,
Y102A11A.14, Y102A11A.16, Y102A11A.5, Y104H12A.t1, Y105C5A.1268, Y105C5A.1272, Y105C5A.8, Y105C5B.1414, Y105E8A.13, Y105E8A.20, Y105E8B.7, Y106G6A.6, Y106G6A.7, Y106G6A.9, Y106G6D.8, Y106G6E.7, Y106G6H.16, Y110A2AL.18, Y110A2AL.t1, Y110A2AL.t2, Y111B2A.12, Y111B2A.32, Y111B2A.33, Y111B2A.34, Y113G7A.t1,
Y113G7A.t2, Y116A8C.9, Y119C1A.1, Y119D3B.12, Y11D7A.3, Y11D7A.5, Y15E3A.13, Y15E3A.14, Y15E3A.15, Y15E3A.8, Y15E3A.9, Y17G7A.4, Y17G7B.18, Y17G7B.25, Y17G9B.5, Y18D10A.3, Y18D10A.4, Y18H1A.16, Y18H1A.9, Y22D7AL.10, Y22D7AL.17, Y22D7AL.6, Y22D7AL.9, Y22D7AL.t4, Y23H5B.10,
Y23H5B.7, Y24D9A.10, Y24D9A.6, Y24D9A.9, Y24F12A.1, Y25C1A.8, Y2H9A.4, Y32G9A.13, Y32G9A.2, Y32G9B.1, Y32H12A.8, Y34B4A.15, Y34B4A.7, Y34D9A.3, Y37A1A.3, Y37A1A.4, Y37A1B.334, Y37A1B.7, Y37A1B.t1, Y37B11A.3, Y37D8A.4, Y37E11AM.2, Y37E11B.6, Y37E11B.7, Y37E3.21,
Y37E3.22, Y37E3.27, Y38A10A.10, Y38A10A.8, Y38C1BA.1, Y38F1A.13, Y38F2AL.10, Y38F2AL.12, Y38F2AL.8, Y38F2AR.14, Y38F2AR.16, Y38H8A.1, Y39A1A.27, Y39A1A.28, Y39B6A.13, Y39B6A.37, Y39B6A.43, Y39B6A.5, Y39B6A.74, Y39B6A.t7, Y39E4B.10, Y39E4B.6, Y39G10AR.24, Y39G10AR.26, Y39G8B.1,
Y39G8B.12, Y39G8B.2, Y40C5A.22, Y41C4A.12, Y41C4A.21, Y41C4A.24, Y41C4A.25, Y41D4A.4, Y41D4A.6, Y41D4B.14, Y41D4B.35, Y41D4B.4, Y41E3.8, Y41G9A.10, Y41G9A.5, Y42A5A.1, Y42A5A.10, Y42A5A.11, Y42H9AR.1, Y42H9AR.4, Y43B11AR.7, Y43C5A.3, Y43D4A.5, Y43D4A.t2, Y43F4A.1,
Y43F8B.2, Y43F8C.22, Y43F8C.3, Y43F8C.7, Y43F8C.t6, Y44A6C.1, Y44E3A.1, Y45G12B.2, Y46E12BL.2, Y46E12BL.9, Y46G5A.40, Y46H3D.9, Y47D3A.1, Y47D3A.14, Y47D3A.32, Y47D7A.13, Y47D9A.1, Y47G6A.14, Y47G6A.19, Y47H9C.14, Y47H9C.18, Y47H9C.19, Y47H9C.8, Y48A6B.3, Y48A6C.4,
Y48B6A.18, Y48B6A.21, Y48B6A.23, Y48C3A.20, Y48C3A.25, Y48G1C.12, Y48G1C.8, Y48G8AL.13, Y48G8AL.17, Y48G8AL.18, Y48G8AL.19, Y49A10A.2, Y49E10.16, Y49F6B.8, Y49G5B.6, Y4C6B.3, Y4C6B.t1, Y50D4A.4, Y50D4C.5, Y50E8A.20, Y51A2D.30, Y51H4A.939, Y51H4A.t3, Y51H7C.3, Y51H7C.7,
Y52B11A.19, Y52B11A.3, Y53C10A.15, Y53C10A.17, Y53C12A.3, Y53C12B.1, Y53C12B.7, Y53C12B.8, Y53F4B.11, Y53F4B.24, Y53F4B.27, Y53F4B.36, Y53F4B.39, Y53F4B.47, Y53F4B.48, Y53F4B.56, Y53F4B.9, Y53G8AM.8, Y53G8B.1, Y53G8B.2, Y53G8B.t4, Y53G8B.t5, Y54E10A.10, Y54E10A.17, Y54E10A.28,
Y54E10BR.2, Y54E5A.8, Y54E5B.6, Y54F10AL.1, Y54F10AM.6, Y54F10AM.8, Y54F10BM.13, Y54G11A.17, Y54G11A.2, Y54G11A.7, Y54G2A.11, Y54G2A.18, Y54G2A.26, Y54G2A.67, Y54G2A.69, Y54G2A.76, Y55B1AR.2, Y55F3AR.2, Y55F3BR.1, Y55F3BR.15, Y55F3BR.17, Y55F3BR.19, Y56A3A.33, Y57A10A.37, Y57A10A.38,
Y57A10A.39, Y57A10A.41, Y57E12AL.1, Y57E12AL.6, Y57G11A.4, Y57G11B.4, Y57G11B.t1, Y57G11C.1135, Y57G11C.1136, Y57G11C.1146, Y57G11C.3, Y57G11C.33, Y57G11C.5, Y58A7A.1, Y58A7A.2, Y59A8B.12, Y59A8B.24, Y59A8B.37, Y59H11AR.4, Y59H11AR.6, Y61A9LA.3, Y62E10A.13, Y62E10A.19, Y62E10A.20, Y62F5A.12,
Y62F5A.13, Y65A5A.27, Y65B4A.8, Y65B4BL.1, Y65B4BL.11, Y65B4BL.12, Y65B4BL.8, Y65B4BR.10, Y66A7AL.4, Y66A7AL.7, Y66A7AL.8, Y66A7AL.9, Y66D12A.24, Y67A10A.343, Y67D2.2, Y67D8A.6, Y67D8A.7, Y67D8C.13, Y67D8C.21, Y67H2A.2, Y69A2AR.18, Y69A2AR.39, Y69E1A.15, Y6D1A.2, Y70G10A.3,
Y71A12B.30, Y71A12B.31, Y71F9AL.19, Y71F9AL.9, Y71F9AM.7, Y71F9AR.9, Y71F9B.20, Y71F9B.9, Y71G10AR.5, Y71G12A.4, Y71G12B.30, Y71G12B.31, Y71G12B.35, Y71H2AM.20, Y71H2AM.3, Y71H2AM.6, Y71H2B.8, Y73B6BL.273, Y73B6BL.29, Y73C8B.2, Y73E7A.1, Y73E7A.6, Y73E7A.8, Y73F8A.1159, Y73F8A.1160,
Y73F8A.1162, Y73F8A.12, Y73F8A.13, Y73F8A.t4, Y74C9A.6, Y75B12B.11, Y75B12B.12, Y75B12B.16, Y75B8A.23, Y75B8A.31, Y75B8A.56, Y76A2B.10, Y77E11A.7, Y79H2A.13, Y79H2A.14, Y7A5A.13, Y7A5A.14, Y7A5A.2, Y7A5A.t1, Y7A9A.79, Y81G3A.1, Y81G3A.4, Y82E9BR.19, Y82E9BR.27, Y82E9BR.3,
Y82E9BR.30, Y87G2A.1, Y87G2A.18, Y94H6A.3, Y95B8A.6, Y97E10AL.4, Y97E10AL.5, Y97E10AR.1, Y97E10AR.6, Y97E10C.1, Y97E10C.t1, yap-1, yju-2, zak-1, ZC13.1, ZC190.11, ZC190.14, ZC196.2, ZC204.14, ZC239.6, ZC247.1, ZC250.8, ZC328.5, ZC328.6, ZC328.7,
ZC404.17, ZC412.10, ZC416.9, ZC434.10, ZC434.9, ZC443.3, ZC443.8, ZC449.1, ZC449.10, ZC449.2, ZC449.t1, ZC477.3, ZC487.6, ZC504.13, ZC504.8, ZC504.9, ZC506.1, ZC513.15, ZC513.7, ZC64.16, ZC8.6, zer-1, zfp-1, zfp-2, zfp-3,
zhit-3, zip-1, zip-11, zip-12, zip-2, zip-4, zip-9, zipt-11, zipt-9, ZK1010.10, ZK1098.2, ZK1127.5, ZK1128.7, ZK1128.9, ZK1193.8, ZK1236.5, ZK1251.15, ZK1290.13, ZK1290.14, ZK1290.20, ZK1290.21, ZK1290.22, ZK1290.5, ZK1307.1, ZK1320.9,
ZK1321.1, ZK1321.4, ZK154.1, ZK154.6, ZK154.8, ZK154.t3, ZK154.t4, ZK154.t5, ZK180.14, ZK180.18, ZK20.10, ZK20.8, ZK20.9, ZK265.10, ZK265.11, ZK270.5, ZK287.11, ZK287.7, ZK40.4, ZK40.5, ZK470.7, ZK484.10, ZK484.11, ZK484.6, ZK484.9,
ZK507.7, ZK507.t1, ZK512.15, ZK525.5, ZK525.8, ZK546.19, ZK596.2, ZK6.8, ZK622.4, ZK622.8, ZK622.t1, ZK632.10, ZK632.11, ZK632.9, ZK637.12, ZK637.14, ZK637.6, ZK643.2, ZK643.5, ZK669.5, ZK673.2, ZK678.t2, ZK678.t5, ZK688.10, ZK688.5,
ZK697.16, ZK742.4, ZK757.7, ZK783.7, ZK792.1, ZK792.10, ZK795.2, ZK795.3, ZK809.10, ZK822.10, ZK822.9, ZK822.t1, ZK829.13, ZK829.7, ZK836.15, ZK836.16, ZK836.9, ZK858.10, ZK858.6, ZK867.12, ZK867.16, ZK892.3, ZK899.10, ZK899.12, ZK899.9,
ZK899.t1, ZK909.3, ZK909.6, ZK970.10, ZK973.15, ZK973.19, ZK973.24, ZK993.2, ZK994.7, ZK994.t2, zmp-4, zmp-6, znf-598, znf-706, zoo-1, ztf-13, ztf-26, ztf-27, ztf-7, ztf-9, zwl-1, zyg-1, zyg-11, zyg-8
